microRNA set: negative regulation of Rho guanyl-nucleotide exchange factor activity (GO:2001107)
Species: Mus musculus
Database: miEAA, GO Annotations indirect mature

microRNAs (12):
- mmu-miR-10a-5p
- mmu-miR-10b-5p
- mmu-miR-1894-3p
- mmu-miR-290a-5p
- mmu-miR-292a-5p
- mmu-miR-298-5p
- mmu-miR-3079-5p
- mmu-miR-339-5p
- mmu-miR-511-5p
- mmu-miR-532-5p
- mmu-miR-706
- mmu-miR-709
